# nephrotic syndrome type 26

Organism: Rattus norvegicus
Source: Alliance of Genome Resources disease annotations
Evidence codes: IEA electronic annotation

A familial nephrotic syndrome characterized by onset of proteinuria in the first months or years of life that has material basis in homozygous or compound heterozygous mutation in the LAMA5 gene on chromosome 20q13.

Associated genes (1):
- Lama5 (laminin subunit alpha 5): implicated via orthology, IEA based on LAMA5 (Hsa), Lama5 (Mmu)

Identifier: DOID:0061193
Synonyms: NEPHROTIC SYNDROME, IIA 26; NPHS26
Parent terms: is a autosomal recessive disease; is a familial nephrotic syndrome
